AP006621.5
Homo sapiens, miEAA, NPInter mature

microRNAs (29):
hsa-miR-10a-3p, hsa-miR-10b-3p, hsa-miR-140-3p, hsa-miR-149-3p, hsa-miR-15b-5p, hsa-miR-16-1-3p, hsa-miR-195-3p, hsa-miR-199a-5p, hsa-miR-199b-5p, hsa-miR-212-5p, hsa-miR-214-5p, hsa-miR-216a-3p, hsa-miR-28-3p, hsa-miR-3139, hsa-miR-330-3p, hsa-miR-339-5p, hsa-miR-362-5p, hsa-miR-423-5p, hsa-miR-424-5p, hsa-miR-490-3p, hsa-miR-497-3p, hsa-miR-500b-5p, hsa-miR-532-3p, hsa-miR-542-3p, hsa-miR-551a,
hsa-miR-551b-5p, hsa-miR-665, hsa-miR-6835-3p, hsa-miR-708-3p
